Organism: Homo sapiens
Source: Harmonizome dataset CCLE Cell Line Gene Expression Profiles
Set type: cell line
Association: gene-cell line associations by differential expression of gene across cell lines
Measurement: gene expression by microarray

High expression (358):
BPIFA2 KRT83 DCST2 BOLA1 ZNF500 TC2N ADAM15 ADSS1 UBN1 NDUFS6 LGSN CASP9 OXLD1 LGALS8-AS1 LOC100507501 ELAPOR1 MGRN1 UBALD1 SNX27 NMRAL1 DICER1-AS1 PACS1 ZFYVE19 FURIN MRPL36
DNAJA3 CARD14 RHOV AHCYL1 AKT1 DENND4B PC LOC100507670 LOC100131347 MUC5AC KRT78 NR4A2 KNDC1 CYP1B1-AS1 INTS3 LRP5 SMOC1 YBX2 TMEM92 CINP MIR9-1HG APH1A JTB HAR1A LPGAT1
SYCE3 NPR1 RORC CATSPERB S100A14 DPM3 AKR1C1 ALDH3B1 KRT86 ARTN LINC01554 VSIG10L KRT81 TACC2 ZNF687 TARS2 NAGPA BPIFB4 PTGS1 CPS1-IT1 NRAD1 AVPI1 SLC39A1 ANAPC11 PANX2
HMGB3 GRAMD1C FGA GOLGA5 ABCC6 DRC12 SPG21 CPS1 NR4A1 MRAP NMB BLOC1S1 ZNF592 SULT1A2 LINC00319 INSL4 LINC00313 STN1 GLYR1 ANP32E PCSK9 UBAP1 FSIP1 AR RHBDL1
PRPF40B OPN3 DDX10 LINC00473 SIK1 VPS72 COASY GATAD2B HHIPL2 GAA PDE8A RSPO3 SMARCA1 G6PD FBXO24 CRTC2 CPNE4 FLAD1 PKD1L2 SMAD2 ARNT2 PYGO2 DHTKD1 RCCD1 PTP4A1
NUPR1 RND1 SMOX APRT PIF1 FGG C1orf56 LTAP1 WWTR1-AS1 AZGP1 URB1 EPHX1 RUSF1 KYNU PSMD4 TFF1 GRAMD2A CERS2 AQP3 OVGP1 ACOT13 DSCAM-AS1 TKT CYP2B7P NDUFB1
PIAS3 TRIP13 TCIM TXNRD1 LINC00862 PLA2G10 MUC5B KLHL3 MELTF-AS1 PLIN1 EVA1C RPRD2 FAM107B ELMO3 CHRNA6 SNAPIN DENND11 CCDC57 PRKAB1 LOC728730 AKR1C2 SCARA5 ECHDC3 ZNF710 LOC100506083
HAX1 CTSL NQO1 CSNK1D ZNF469 IQSEC2 FGB MRPL9 SYT17 ST3GAL3 MZT2A NDUFB4 PSME3IP1 TMPRSS13 OTUD7A XRRA1 GPSM2 ZG16 LONRF3 NR0B1 STK32C ABCC2 CCNP GSTM5 SH3PXD2B
NCCRP1 GOLPH3L NOX5 FRAT1 LGALS8 PTS TMEM219 RAP1GAP CYP24A1 PIM3 CDK16 COA6 RASIP1 RPAP1 MMAB SPAG5-AS1 GOLGA2 GCLM TXNRD2 TMC5 NLRX1 MRPL24 GSTZ1 OBSCN MDS2
CREB3L4 DTNB RNF26 CDKN3 PRORSD1P OTUD7B CCDC149 CDC42BPB COQ9 SPTSSB TMEM187 PDXDC1 CCDC160 RPH3AL PHKB S100A16 CDNF SMCO4 PLA2G4A CLDN10 POLB FOXD2 KRTCAP3 SLC35F3 STARD10
BPIFA4P IFT81 TNRC6C PSRC1 OAZ3 TRIM45 ADCY6 CEP20 TRIQK DHX32 LOC100505664 FECH LINC00467 NLN CRTC3 PGD SLC22A3 LYSMD1 CXorf58 RASD1 HAL MARCHF10 KCTD6 GLTP CABYR
CNGB1 EMP2 LOC100289361 ADGRF2P COMTD1 IDI1 MESP1 CHTOP ABCA2 ST3GAL4 GPX5 ETFA CEACAM19 UBR1 CCN5 SF3B4 CSGALNACT1 WWC3 SPA17 PYCR1 LOC100505592 UBAP2L POGZ MINDY1 MID1IP1
SETDB1 ZBTB42 PHETA2 RABL3 LXN COG7 ARNT KCTD13 SELENOO PRUNE1 TSKU PAN2 PPARGC1A PDK3 LEP ZNF688 LINC00173 EWSAT1 RAB26 P2RY6 LRTOMT FAM177A1 ACMSD LOC100506476 PIGZ
ABHD14B CPE USP3 LOC100505666 ABCG2 RDH10 MIR3936HG C21orf91-OT1 BRICD5 LOC100286922 ZNF213 AMBP FOXRED1 PRRC1 CEP126 UCN ABCC3 CAPN13 TENT4B ASPH PTGES MSMB SPTBN2 CAPN9 CDPF1
TOB1 ARSD AKR1E2 FIBCD1 VIPR2 DNM1 NSMF BCAS1

Low expression (126):
- KEAP1 (kelch like ECH associated protein 1)
- PAFAH1B1 (platelet activating factor acetylhydrolase 1b regulatory subunit 1)
- TIMM10B (translocase of inner mitochondrial membrane 10B)
- ROPN1L (rhophilin associated tail protein 1 like)
- HNRNPDL (heterogeneous nuclear ribonucleoprotein D like)
- MRAP2 (melanocortin 2 receptor accessory protein 2)
- LOC100506403 (uncharacterized LOC100506403)
- HMGB4 (high mobility group box 4)
- BORCS7 (BLOC-1 related complex subunit 7)
- RRAGC (Ras related GTP binding C)
- NOSIP (nitric oxide synthase interacting protein)
- ICE1 (interactor of little elongation complex ELL subunit 1)
- HSPB3 (heat shock protein family B (small) member 3)
- DGCR11 (DiGeorge syndrome critical region gene 11)
- RRP36 (ribosomal RNA processing 36)
- ADD3 (adducin 3)
- CAPRIN1 (cell cycle associated protein 1)
- NKAPL (NFKB activating protein like)
- PRP4K (pre-mRNA processing factor kinase PRP4K)
- NHEJ1 (non-homologous end joining factor 1)
- ZDHHC21 (zDHHC palmitoyltransferase 21)
- ABCA11P (ATP binding cassette subfamily A member 11, pseudogene)
- ZNF622 (zinc finger protein 622)
- XRN2 (5'-3' exoribonuclease 2)
- BCLAF1 (BCL2 associated transcription factor 1)
- COPS3 (COP9 signalosome subunit 3)
- RANBP6 (RAN binding protein 6)
- SLC25A46 (solute carrier family 25 member 46)
- ZNF776 (zinc finger protein 776)
- KANSL1L (KAT8 regulatory NSL complex subunit 1 like)
- OR7A10 (olfactory receptor family 7 subfamily A member 10)
- CNOT9 (CCR4-NOT transcription complex subunit 9)
- CEP89 (centrosomal protein 89)
- FABP7 (fatty acid binding protein 7)
- LOC100507391
- BRF2 (BRF2 general transcription factor IIIB subunit)
- PLEKHG7 (pleckstrin homology and RhoGEF domain containing G7)
- DENR (density regulated re-initiation and release factor)
- ALS2 (alsin Rho guanine nucleotide exchange factor ALS2)
- LINC02860 (long independently transcribed non-coding RNA 2860)
- SORCS2 (sortilin related VPS10 domain containing receptor 2)
- CDC5L (cell division cycle 5 like)
- SNRNP40 (small nuclear ribonucleoprotein U5 subunit 40)
- IGLV6-57 (immunoglobulin lambda variable 6-57)
- NXF1 (nuclear RNA export factor 1)
- NAGK (N-acetylglucosamine kinase)
- ZNF594 (zinc finger protein 594)
- ZNF45 (zinc finger protein 45)
- C1orf87 (chromosome 1 open reading frame 87)
- EMX2 (empty spiracles homeobox 2)
- CRBN (cereblon)
- JCHAIN (joining chain of multimeric IgA and IgM)
- DPM1 (dolichyl-phosphate mannosyltransferase subunit 1, catalytic)
- CREB1 (cAMP responsive element binding protein 1)
- KDM4A (lysine demethylase 4A)
- TRIT1 (tRNA isopentenyltransferase 1)
- CTNS (cystinosin, lysosomal cystine transporter)
- PRKACB (protein kinase cAMP-activated catalytic subunit beta)
- RBBP9 (RB binding protein 9, serine hydrolase)
- CRNKL1 (crooked neck pre-mRNA splicing factor 1)
- CA10 (carbonic anhydrase 10 (inactive))
- SLC29A4 (solute carrier family 29 member 4)
- CYS1 (cystin 1)
- DNAJC18 (DnaJ heat shock protein family (Hsp40) member C18)
- FERRY3 (FERRY endosomal RAB5 effector complex subunit 3)
- EIF3G (eukaryotic translation initiation factor 3 subunit G)
- ZNF561 (zinc finger protein 561)
- HCG18 (HLA complex group 18)
- NAT14 (N-acetyltransferase 14 (putative))
- ZNF680 (zinc finger protein 680)
- WDR48 (WD repeat domain 48)
- PRMT6 (protein arginine methyltransferase 6)
- DCP1B (decapping mRNA 1B)
- FIG4 (FIG4 phosphoinositide 5-phosphatase)
- BSDC1 (BSD domain containing 1)
- TM7SF3 (transmembrane 7 superfamily member 3)
- ITFG2 (integrin alpha FG-GAP repeat containing 2)
- CIMAP1A (ciliary microtubule associated protein 1A)
- SDHAF2 (succinate dehydrogenase complex assembly factor 2)
- EIF3M (eukaryotic translation initiation factor 3 subunit M)
- PRR18 (proline rich 18)
- CLP1 (cleavage factor polyribonucleotide kinase subunit 1)
- MCRIP1 (MAPK regulated corepressor interacting protein 1)
- UTP25 (UTP25 small subunit processome component)
- HEPACAM2 (HEPACAM family member 2)
- AKIRIN1 (akirin 1)
- PPM1K (protein phosphatase, Mg2+/Mn2+ dependent 1K)
- ZNF548 (zinc finger protein 548)
- SAMTOR (S-adenosylmethionine sensor upstream of mTORC1)
- ZNF513 (zinc finger protein 513)
- DPH3 (diphthamide biosynthesis 3)
- NFKBIE (NFKB inhibitor epsilon)
- ING3 (inhibitor of growth family member 3)
- API5 (apoptosis inhibitor 5)
- HSPA8 (heat shock protein family A (Hsp70) member 8)
- SYNRG (synergin gamma)
- ZBTB45 (zinc finger and BTB domain containing 45)
- NIFK (nucleolar protein interacting with the FHA domain of MKI67)
- CYP2U1 (cytochrome P450 family 2 subfamily U member 1)
- NPTXR (neuronal pentraxin receptor)
- PPP2R2B (protein phosphatase 2 regulatory subunit Bbeta)
- CDKN2AIP (CDKN2A interacting protein)
- KPNA5 (karyopherin subunit alpha 5)
- FGF22 (fibroblast growth factor 22)
- SNIP1 (Smad nuclear interacting protein 1)
- ZNF654 (zinc finger protein 654)
- MAD2L1BP (MAD2L1 binding protein)
- NSMAF (neutral sphingomyelinase activation associated factor)
- CA13 (carbonic anhydrase 13)
- INSM1 (INSM transcriptional repressor 1)
- SLC51B (SLC51 subunit beta)
- POLR2B (RNA polymerase II subunit B)
- REV3L (REV3 like, DNA directed polymerase zeta catalytic subunit)
- ATF7IP (activating transcription factor 7 interacting protein)
- FOCAD (focadhesin)
- SPP2 (secreted phosphoprotein 2)
- MNS1 (meiosis specific nuclear structural 1)
- ZNF227 (zinc finger protein 227)
- ALDH16A1 (aldehyde dehydrogenase 16 family member A1)
- GTF2H1 (general transcription factor IIH subunit 1)
- MACF1 (microtubule actin crosslinking factor 1)
- TMEM43 (transmembrane protein 43)
- ZNF230 (zinc finger protein 230)
- MED29 (mediator complex subunit 29)
- SERTM1 (serine rich and transmembrane domain containing 1)
- SNRPE (small nuclear ribonucleoprotein polypeptide E)

Gene list: NCIH1437
